Organism: Homo sapiens
Source: Gene Ontology annotations
Aspect: biological process
Evidence codes: IMP mutant phenotype

Genes annotated directly (1):
- CBX2 (chromobox 2): involved in, IMP PMID:19361780

Further genes annotated to more specific terms (126):
- CEBPB (CCAAT enhancer binding protein beta)
- GATA3 (GATA binding protein 3)
- ADAM20 (ADAM metallopeptidase domain 20)
- CASP3 (caspase 3)
- RNF38 (ring finger protein 38)
- ZFP42 (ZFP42 zinc finger protein)
- SOD1 (superoxide dismutase 1)
- GJA1 (gap junction protein alpha 1)
- SLIT2 (slit guidance ligand 2)
- GFRA1 (GDNF family receptor alpha 1)
- ACE (angiotensin I converting enzyme)
- PRKACG (protein kinase cAMP-activated catalytic subunit gamma)
- SLIT3 (slit guidance ligand 3)
- HYAL3 (hyaluronidase 3)
- TEX19 (testis expressed 19)
- BASP1 (brain abundant membrane attached signal protein 1)
- MKKS (MKKS centrosomal shuttling protein)
- GATA4 (GATA binding protein 4)
- GNAS (GNAS complex locus)
- NPR2 (natriuretic peptide receptor 2)
- INHA (inhibin subunit alpha)
- CCDC182 (coiled-coil domain containing 182)
- DMRT1 (doublesex and mab-3 related transcription factor 1)
- FSHR (follicle stimulating hormone receptor)
- IRX5 (iroquois homeobox 5)
- SIX4 (SIX homeobox 4)
- CYP19A1 (cytochrome P450 family 19 subfamily A member 1)
- TGFB2 (transforming growth factor beta 2)
- WT1 (WT1 transcription factor)
- MEA1 (male-enhanced antigen 1)
- RAB13 (RAB13, member RAS oncogene family)
- LRP2 (LDL receptor related protein 2)
- VEGFA (vascular endothelial growth factor A)
- MSH2 (mutS homolog 2)
- MMP19 (matrix metallopeptidase 19)
- EIF2B2 (eukaryotic translation initiation factor 2B subunit beta)
- NPPC (natriuretic peptide C)
- ADAM21 (ADAM metallopeptidase domain 21)
- INSR (insulin receptor)
- INHBA (inhibin subunit beta A)
- NR2F2 (nuclear receptor subfamily 2 group F member 2)
- NASP (nuclear autoantigenic sperm protein)
- LHB (luteinizing hormone subunit beta)
- C18orf63 (chromosome 18 open reading frame 63)
- FGF9 (fibroblast growth factor 9)
- CGA (glycoprotein hormones, alpha polypeptide)
- CSDE1 (cold shock domain containing E1)
- AMHR2 (anti-Mullerian hormone receptor type 2)
- MAMLD1 (mastermind like domain containing 1)
- FOXL2 (forkhead box L2)
- NCOA4 (nuclear receptor coactivator 4)
- ADGRG1 (adhesion G protein-coupled receptor G1)
- REN (renin)
- GATA6 (GATA binding protein 6)
- ADAM29 (ADAM metallopeptidase domain 29)
- KITLG (KIT ligand)
- LHFPL2 (LHFPL tetraspan subfamily member 2)
- EIF2B5 (eukaryotic translation initiation factor 2B subunit epsilon)
- LEP (leptin)
- IDH1 (isocitrate dehydrogenase (NADP(+)) 1)
- AKR1C3 (aldo-keto reductase family 1 member C3)
- BOK (BCL2 family apoptosis regulator BOK)
- ADAM2 (ADAM metallopeptidase domain 2)
- CASP2 (caspase 2)
- SRD5A1 (steroid 5 alpha-reductase 1)
- TLR9 (toll like receptor 9)
- SOX9 (SRY-box transcription factor 9)
- FGF8 (fibroblast growth factor 8)
- WNT2B (Wnt family member 2B)
- AR (androgen receptor)
- GATA1 (GATA binding protein 1)
- ADCYAP1R1 (ADCYAP receptor type I)
- SCX (scleraxis bHLH transcription factor)
- FSHB (follicle stimulating hormone subunit beta)
- DNAAF11 (dynein axonemal assembly factor 11)
- ZNF830 (zinc finger protein 830)
- WNT5A (Wnt family member 5A)
- TFAP2C (transcription factor AP-2 gamma)
- PRPS1 (phosphoribosyl pyrophosphate synthetase 1)
- NUP107 (nucleoporin 107)
- PRPS1L1 (phosphoribosyl pyrophosphate synthetase 1 like 1)
- LSM14B (LSM family member 14B)
- MMP2 (matrix metallopeptidase 2)
- RARA (retinoic acid receptor alpha)
- FLNA (filamin A)
- FER (FER tyrosine kinase)
- ADAM18 (ADAM metallopeptidase domain 18)
- SOX8 (SRY-box transcription factor 8)
- SRD5A2 (steroid 5 alpha-reductase 2)
- TNFAIP6 (TNF alpha induced protein 6)
- NTRK1 (neurotrophic receptor tyrosine kinase 1)
- CTNNA1 (catenin alpha 1)
- RBMY1B (RNA binding motif protein Y-linked family 1 member B)
- NR0B1 (nuclear receptor subfamily 0 group B member 1)
- QSOX2 (quiescin sulfhydryl oxidase 2)
- ADAM15 (ADAM metallopeptidase domain 15)
- ROBO2 (roundabout guidance receptor 2)
- ING2 (inhibitor of growth family member 2)
- AMH (anti-Mullerian hormone)
- LHCGR (luteinizing hormone/choriogonadotropin receptor)
- PTPRN (protein tyrosine phosphatase receptor type N)
- TCF21 (transcription factor 21)
- INHBB (inhibin subunit beta B)
- UTF1 (undifferentiated embryonic cell transcription factor 1)
- MMP14 (matrix metallopeptidase 14)
- ADAM30 (ADAM metallopeptidase domain 30)
- EIF2B4 (eukaryotic translation initiation factor 2B subunit delta)
- NR5A1 (nuclear receptor subfamily 5 group A member 1)
- CBL (Cbl proto-oncogene)
- NOTCH1 (notch receptor 1)
- BMPR1B (bone morphogenetic protein receptor type 1B)
- SOX15 (SRY-box transcription factor 15)
- ANG (angiogenin)
- NCOA1 (nuclear receptor coactivator 1)
- NKX3-1 (NK3 homeobox 1)
- SALL1 (spalt like transcription factor 1)
- PDGFRA (platelet derived growth factor receptor alpha)
- NR5A2 (nuclear receptor subfamily 5 group A member 2)
- NRIP1 (nuclear receptor interacting protein 1)
- CCND1 (cyclin D1)
- AKAP8 (A-kinase anchoring protein 8)
- ADAM32 (ADAM metallopeptidase domain 32)
- EREG (epiregulin)
- KIT (KIT proto-oncogene, receptor tyrosine kinase)
- SMAD4 (SMAD family member 4)
- WNT4 (Wnt family member 4)

GO term: development of primary sexual characteristics
The process whose specific outcome is the progression of the primary sexual characteristics over time, from their formation to the mature structures. The primary sexual characteristics are the testes in males and the ovaries in females and they develop in response to sex hormone secretion.
Identifier: GO:0045137
Parent terms: is a developmental process involved in reproduction; part of multicellular organism development; part of sex differentiation
Child terms with annotated genes: gonad development (124); development of primary female sexual characteristics (56); development of primary male sexual characteristics (81)
